# BL7981 (UVRAG)

Organism: Homo sapiens
Source: Harmonizome dataset NURSA Protein Complexes
Set type: protein complex
Association: protein-protein complex associations by identification of protein in complex recovered using IP-MS
Measurement: protein complex by immuno-precipitation followed by mass spectrometry

Genes (36):
ACTB, ACTG2, BECN1, BPIFB1, CBR1, CRBN, EEF1A1, FLNA, GSTM3, H2BC13, HSPA1A, HSPA1B, HSPA5, HSPA8, HSPA9, HSPB1, IRF2BP2, LMNA, LYZ, MAN2A2, PIK3C3, PIK3R4, RBM17, RUBCN, SF3A1,
TUBA1C, TUBA3E, TUBB, TUBB2A, TUBB4B, TUBB6, U2SURP, UBQLN1, UBQLN4, UVRAG, ZG16B
